# TG(20:1(11Z)/20:4(8Z,11Z,14Z,17Z)/22:1(13Z))

Organism: Homo sapiens
Source: Harmonizome dataset HMDB Metabolites of Enzymes
Set type: metabolite
Association: protein-metabolite associations by manual literature curation
Measurement: association by literature curation

Genes (34):
- SLC27A1 (solute carrier family 27 member 1)
- LIPF (lipase F, gastric type)
- APOA5 (apolipoprotein A5)
- CETP (cholesteryl ester transfer protein)
- CPT2 (carnitine palmitoyltransferase 2)
- CPT1A (carnitine palmitoyltransferase 1A)
- CEL (carboxyl ester lipase)
- APOB (apolipoprotein B)
- CD36 (CD36 molecule (CD36 blood group))
- PLB1 (phospholipase B1)
- APOC3 (apolipoprotein C3)
- MOGAT3 (monoacylglycerol O-acyltransferase 3)
- DGAT2 (diacylglycerol O-acyltransferase 2)
- PNLIPRP2 (pancreatic lipase related protein 2 (gene/pseudogene))
- PNPLA3 (patatin like domain 3, 1-acylglycerol-3-phosphate O-acyltransferase)
- APOA4 (apolipoprotein A4)
- APOA1 (apolipoprotein A1)
- PNLIP (pancreatic lipase)
- LIPA (lipase A, lysosomal acid type)
- PNLIPRP1 (pancreatic lipase related protein 1)
- PNPLA4 (patatin like domain 4, phospholipase and triacylglycerol lipase)
- MTTP (microsomal triglyceride transfer protein)
- DGAT1 (diacylglycerol O-acyltransferase 1)
- LIPC (lipase C, hepatic type)
- P4HB (prolyl 4-hydroxylase subunit beta)
- APOE (apolipoprotein E)
- LPL (lipoprotein lipase)
- LIPE (lipase E, hormone sensitive type)
- MOGAT1 (monoacylglycerol O-acyltransferase 1)
- CPT1B (carnitine palmitoyltransferase 1B)
- CES1 (carboxylesterase 1)
- MGLL (monoglyceride lipase)
- MOGAT2 (monoacylglycerol O-acyltransferase 2)
- LIPG (lipase G, endothelial type)

Link: http://www.hmdb.ca/metabolites/HMDB50777
